# Human Exc L6 FEZF2 PROKR2

Organism: Homo sapiens
Source: Enrichr library Allen Brain Atlas 10x scRNA 2021
Set type: marker genes of a cell type
Resource: https://portal.brain-map.org/

Up-regulated or higher (640):
AARS1, AASDHPPT, ABCB8, ABCD3, ACAD9, ACADVL, ACAP3, ACOT7, ACOX1, ACVR1B, ADAM9, ADCK1, ADCY5, ADD3-AS1, ADIPOR1, ADSS2, AGAP2, AGAP3, AGPAT1, AIDA, AK1, AKIRIN2, ANKAR, ANKRD36BP2, ANKRD40,
ANP32A, ANXA7, AP2S1, APC2, API5, ARF1, ARF3, ARFGAP2, ARFIP1, ARHGAP35, ARHGDIA, ARHGDIG, ARL8A, ARMH4, ARPC1A, ARPC5, ARRB1, ASPHD2, ATAD2, ATF4, ATG16L1, ATG9A, ATL3, ATN1, ATP5IF1,
ATP5MG, ATP5MJ, ATP5PD, ATP6AP1, ATP6V0D1, ATP6V1D, AZIN1, B2M, BAD, BCAP31, BCAS2, BCL10, BCL7A, BCL7B, BIN1, BIRC2, BKGD, BNIP3, BORCS5, BPNT2, BRD3, BRI3, BRK1, BROX, BSDC1,
BTBD1, BTF3L4, BTN2A1, C12orf76, C19orf53, C1D, C1orf159, C1QTNF4, C22orf39, C2orf69, C2orf80, C6orf89, C9orf78, CACYBP, CADM4, CAMLG, CAP1, CAPNS1, CASTOR2, CBFB, CBX5, CBX6, CCAR2, CCDC85B, CCND3,
CCSAP, CCT2, CCT5, CCT6A, CCT7, CCZ1B, CD164, CD55, CDC42BPB, CDH24, CDK5R1, CDK5R2, CDKN2D, CELF2-AS1, CELF3, CEP128, CEP15, CEP170B, CEP78, CERS4, CFL1, CHCHD10, CHD3, CHD8, CHGA,
CHST1, CLIP3, CLPTM1, CLTA, CLTB, CMAS, CMTR2, CNRIP1, CNTRL, COG3, COG4, COPB1, COPG1, COPRS, COPS7A, COPZ1, COX6B1, COX7B, COX7C, COX8A, CPS1, CRIPT, CRLS1, CRMP1, CSE1L,
CTDNEP1, CTSD, CUL4B, CUTA, CWC25, CYB5B, CYP51A1, CZIB, DAD1, DAGLA, DALRD3, DBI, DCTN4, DCTN6, DDX3X, DENND11, DERL1, DHCR24, DIDO1, DISP1, DLEU1, DLEU2, DLG4, DNAJB2, DNAJC5,
DNMT1, DPY30, DPYD-AS1, DUSP3, DYNLRB1, EDF1, EEF1A2, EEF1B2, EI24, EID1, EIF1AX, EIF3J, EIF4E, EIF4G2, ELOB, ELOVL5, EMC7, ENOPH1, ENSA, ERICH3, ESD, ETS2, FABP3, FAM114A2, FAM117B,
FAM149B1, FAM163B, FAM219B, FAM234B, FAM66D, FANCC, FBXL16, FBXO28, FBXO45, FDFT1, FEM1B, FERRY3, FGFR1, FKBP8, FLNA, FLNB, FLOT2, GABBR1, GABRA5, GABRG1, GALNT10, GARS1, GASK1B, GDI1, GHITM,
GIT1, GJC1, GK, GLT1D1, GLUD1, GMFB, GNAI3, GNB4, GNMT, GOLGA3, GOLGA7B, GOPC, GPAA1, GPS1, GRAMD1C, GRINA, GSTO1, H2AZ1, HCFC1R1, HECA, HIF1AN, HINT3, HM13, HNRNPA1, HNRNPK,
HNRNPR, HNRNPUL1, HOOK1, HRAS, HSBP1, HSD17B11, HSP90B1, HSPA13, HSPA8, HSPA9, IARS2, IDI1, IKZF2, IKZF5, IP6K1, IRGQ, JPH3, JUND, KBTBD2, KCNA4, KCNF1, KIAA1191, KIF17, KLHL4, LAMTOR4,
LAPTM4A, LARP4, LDHA, LETM1, LIN7C, LINC00667, LINC01572, LOC100996732, LOC101928438, LOC101929959, LOC102723390, LOC102724364, LOC105369438, LOC105369862, LOC105370286, LOC105372079, LOC105372481, LOC105373179, LOC105373714, LOC105375550, LOC105376909, LOC105377135, LRPAP1, LRRC37BP1, LRRTM2,
LSM4, LY6E, LY6H, LYNX1, MAGEH1, MALRD1, MAML1, MAPK8IP2, MARCKS, MBOAT7, MCUR1, MEAF6, MED24, MED29, METTL5, MFAP3, MGAT3, MIF, MOAP1, MRFAP1L1, MRPL20, MRPL34, MRPL45, MRPS33, MRPS6,
MSMO1, MT-ND2, MT-ND3, MT-ND5, MTCL2, MTM1, MTMR9, MTPAP, MZT2A, MZT2B, NAA15, NAP1L3, NBDY, NDUFA1, NDUFA11, NDUFA13, NDUFAF3, NDUFB2, NDUFB7, NDUFS3, NDUFS5, NDUFS8, NFE2L1, NNAT, NOVA2,
NPM1, NR2C2, NRBP2, NRSN2, NT5DC3, NUB1, NUCB1, NUCLEOLIN, NXPE3, OAT, OAZ2, OCRL, OGFRL1, ORAI2, OSBP, OTUB1, OTUD5, P4HA1, PACRGL, PAIP2, PARK7, PCF11, PCMTD2, PCYOX1, PDE6B,
PEX7, PFKP, PIANP, PIGL, PIK3IP1, PIP4K2B, PITPNM3, PLAG1, PLEKHB2, PLK2, PMM1, PNMA8A, PNPLA6, PNPLA8, PNRC1, POLI, POLR2J3, PPA1, PPIA, PPIB, PPIL4, PPP1R15B, PPP1R37, PPP2CA, PPP2R1A,
PPP4R3A, PRDX3, PRELID1, PRRG3, PSMA4, PSMA7, PSMB1, PSMB2, PSMB4, PSMB5, PSMG4, PTCH2, PTGES3, PTMA, PTPA, PTPRG-AS1, RAB14, RABAC1, RAC1, RAD17, RAD21, RAN, RANBP6, RAP1B, RBM41,
RBM8A, RC3H1, RDH11, RFPL1S, RHBDD2, RHOA, RLIM, RNASEH2B, RNF10, RNF187, RNF6, RNF7, RO60, RPL10A, RPL19, RPL3, RPL35A, RPL36, RPL36AL, RPL39, RPL7L1, RPLP2, RPRML, RPS15, RPS19,
RPS2, RPS6, RPS9, RRAGA, RRN3, RSL1D1, RSL24D1, RUSF1, SAE1, SAP18, SAR1A, SCARB1, SCOC, SDF4, SDK2, SEC16A, SELENOT, SEMA4A, SEPTIN8, SEZ6, SEZ6L2, SF3B3, SFMBT1, SFT2D1, SGCB,
SGSM2, SGTA, SGTB, SH3BP5, SHFL, SIN3B, SLC25A22, SLC25A44, SLC2A3, SLC35D1, SLC35E1, SLC35F5, SLC3A2, SLC41A3, SLC43A2, SLC44A2, SLC8A2, SLC9A6, SLITRK1, SMARCA5, SMIM13, SMIM14, SMIM19, SMIM29, SNAPC5,
SNHG6, SNRNP27, SNX18, SNX2, SOCS2, SOCS5, SOCS7, SOD1, SPAST, SPCS3, SPEG, SPRYD7, SRFBP1, SRP14, SRP19, SRP72, SRP9, SRSF3, SRSF6, SSNA1, SSR2, ST13, ST6GALNAC6, STARD3, STK24,
STMP1, STX17, SUMO3, SUPT20H, SUSD6, SYN1, SYNPO, TACC2, TADA3, TBC1D24, TBCB, TCEAL2, TGOLN2, THUMPD1, THUMPD2, THUMPD3, TKT, TM2D3, TM7SF2, TM9SF2, TMA7, TMBIM4, TMED8, TMEM127, TMEM150C,
TMEM158, TMEM160, TMEM161B, TMEM167A, TMEM170A, TMEM184B, TMEM208, TMEM209, TMEM230, TMEM266, TMEM69, TMEM70, TMEM87A, TMEM9B, TMSB10, TOLLIP, TOMM5, TOMM7, TOR1B, TPI1, TPPP, TPRG1L, TRAPPC5, TRIM13, TRIM23,
TSPAN31, TSPYL4, TTC9, TTYH3, TUBA4A, TUBB, TUBB3, TUBB4A, TUBB4B, UBA1, UBA52, UBB, UBC, UBE2I, UBE2Q2, UBE2Q2P1, UBE2Q2P16, UBE2V2, UGCG, UNC50, UNKL, USF3, USP5, VAC14, VDAC1,
VKORC1L1, VPS35, VWA2, VWA5B2, WAC-AS1, WASHC2A, WDR44, WDR47, WDR6, WDR83OS, WSB2, XIAP, XIST, XK, XPNPEP1, XRCC6, YIPF3, YTHDC1, YTHDF3, YY1, ZBTB35, ZBTB44, ZCRB1, ZDHHC2, ZFAND5,
ZFP1, ZFTRAF1, ZMIZ1, ZNF271P, ZNF428, ZNF429, ZNF518B, ZNF529-AS1, ZNF573, ZNF577, ZNF580, ZNF664-FAM101A, ZNF727, ZNF736, ZNRF1

Down-regulated or lower (12):
- ANO5 (anoctamin 5)
- FHOD3 (formin homology 2 domain containing 3)
- FRMD5 (FERM domain containing 5)
- GABRA4 (gamma-aminobutyric acid type A receptor subunit alpha4)
- KCTD16 (potassium channel tetramerization domain containing 16)
- LOC105373896 (uncharacterized LOC105373896)
- NPAS3 (neuronal PAS domain protein 3)
- PAM (peptidylglycine alpha-amidating monooxygenase)
- PLXNA4 (plexin A4)
- SRGAP3 (SLIT-ROBO Rho GTPase activating protein 3)
- TCF12 (transcription factor 12)
- TCF4 (transcription factor 4)
